# PRDM5 (PR/SET domain 5)

Organism: Homo sapiens
Source: ChEA3 tissue library, fibroblast
Content: genes co-expressed with the factor in samples of this tissue

Co-expressed genes (300):
AC010886.2, SLC4A5, GALR1, DNAAF6, USHBP1, SHISAL2A, WDR17, IL40, DRAXIN, GOLGA6L22, FCRL1, ANOS2P, PNPLA1, MAK, CTB-1048E9.7, RPS3AP40, C8orf74, IFNLR1, AIM2, AC009961.2, RP11-713H12.1, ZNF583, CPAMD8, TRIT1, ATP1A2,
FTLP10, RILPL2, TINCR, MISO1, CHRNA7, RP11-7G12.1, RP11-555K12.1, MCCC2, TEX13C, CARF, ADGRG4, IL2RA, MRPS33, RPS6KA3, ZNF721, ACACB, DIP2A, MED15P9, GLB1L2, GYG2, CATSPERB, LY9, ZNG1F, SYNE4, RTBDN,
CCDC158, TPT1P6, RPL23AP21, ZBTB8A, TMPRSS2, AC007969.5, DRC7, SCML4, SEPTIN12, NFAM1, RPL7P41, RTN3P1, CEP250, PRR13P5, AMD1P4, HPSE, CLCN2, UNC13C, AC016691.2, WHAMM, AKNA, VMAC, CA6, ANKRD36BP2, ZKSCAN3,
SLC44A3-AS1, NXNL2, TMEM134, RP11-425L10.1, MRPS17P1, TMEM91, BARX2, TERB1, SANBR, GAPDHP66, A2ML1, SULT1C4, UBE2Q2P2, SMIM11B, LRG1, OVOS2P, IGHVII-20-3, RP11-307A17.2, DNAJC5G, DSTYK, PXYLP1, ZNF141, FAM3B, CLK4, ZNF670-ZNF695,
GNAL, AL354828.1, ZNF554, ZSWIM7, STRC, PTCHD1, FAR2P3, LRRC57, CTB-134H23.3, RP11-288H12.3, GTF2IP11, NPIPA2, TCAF2, IGSF6, PRRG4, RSU1P2, GSDMA, DOC2B, HMGB1P8, FAR2P2, POC1B, SACK1F, PDE4C, FTLP3, STMND1,
LUC7L, ZNF506, B3GNT4, AUTS2, KIF6, SCAI, C6orf163, ZNF737, LINC02210, SPATA6L, SPACA9, DHODH, RINL, SPATA21, RP11-548H18.2, ATP6V0A2, CFAP69, WHAMMP2, HUNK, ANKLE1, ARHGAP15, MAPK13, PDE6A, TSGA13, MBD5,
DNAJC7, KLK11, WDR93, EPC1, ARHGAP42P4, NOTO, DCDC1, TMPRSS11BNL, AGBL4, GADL1, CCDC122, PSMG4, DGKH, SFTPB, ARHGAP8, ATP6V0D2, RP1-217P22.2, DNAH3, CEP19, ELP4, SIGLEC8, FLCN, NCR1, IKZF3, SETD4,
CRX, PNPT1, EFCAB10, KRT42P, CYP2B7P, ABHD1, RP11-390M11.1, CCDC30, MPV17L, DDX50P1, FAM221A, CHURC1-FNTB, PCDHGA8, STAP2, CTD-2554C21.2, LRIG2, GTF2IP12, TMEM231, NTRK3, ILDR2, AC092881.1, TMEM68, CNTLN, RP11-231P20.2, SLC25A4,
CIMIP5, PAPOLA, TMC2, PAPOLG, COL28A1, ZIM3, MACROD2, SNX31, ONECUT3, PCDHA4, NPIPA3, PGCKA1, CALN1, ZNF813, MTND6P6, MIER1, XKR5, KCNB1, ITGAD, ZNF843, TM4SF19, BAG4, CFAP206, GPR22, AC005281.1,
EPB41L4A, PYGM, SLC51A, MORN3, STK33, RP11-515E23.1, TRAPPC3L, MYL10, EYS, CLEC7A, TCF23, GNPTG, ZNF280D, EFHC1, SPACA6, SLC25A34, IYD, EXOC5, OR7E156P, MTND5P10, BEND7P1, ALPK1, C4BPB, ITK, TPM3P9,
SPATA31C1, ZNF677, TM2D1, SLC2A8, SLC26A8, TTYH1, RPS4XP5, ACAP1, MMP23B, TMEM156, OCLN, SLC16A12, LINC02898, ZNF880, PRLHR, SLCO4C1, SLC36A3, SPESP1, RP11-617J18.1, MTATP6P27, TF, RAB40B, FBXO22, PRPF38A, FAM227A,
DENND5B, FAM47E, CCDC169, VSIG1, RDH13, CYP4F3, S100PBP, CMBL, ATP1A4, TBC1D30, CCDC186, RP11-484L7.2, FAM161A, SHROOM4, CASP10, MISP, CEP89, MUC20, CFAP92, ZNHIT3, RP13-130D24.1, ZNF169, ACSM2A, RP11-454F8.2, SERF1B
